IRE1-mediated unfolded protein response
Gallus gallus, Gene Ontology annotations

The series of molecular signals mediated by the endoplasmic reticulum stress sensor IRE1 (Inositol-requiring transmembrane kinase/endonuclease). Begins with activation of IRE1 in response to endoplasmic reticulum (ER) stress, and ends with regulation of a downstream cellular process, e.g. transcription. One target of activated IRE1 is the transcription factor HAC1 in yeast, or XBP1 in mammals; IRE1 cleaves an intron of a mRNA coding for HAC1/XBP1 to generate an activated HAC1/XBP1 transcription factor, which controls the up regulation of UPR-related genes. At least in mammals, IRE1 can also signal through additional intracellular pathways including JNK and NF-kappaB.

Identifier: GO:0036498
Synonyms: endoplasmic reticulum unfolded protein response; IRE1 signaling; IRE1 branch of UPR; UPR signaling by IRE1 stress sensor
Parent terms: is a endoplasmic reticulum unfolded protein response
Aspect: biological process
Evidence codes: IBA biological aspect of ancestor; IEA electronic annotation

Genes annotated directly (3):
- ERN2 (endoplasmic reticulum to nucleus signaling 2): involved in, IBA; IEA
- DNAJC10 (DnaJ heat shock protein family (Hsp40) member C10): involved in, IBA
- ERN1 (endoplasmic reticulum to nucleus signaling 1): involved in, IBA; IEA

Genes annotated directly: involved in, IEA (6):
PARP16 ZBTB8OS HSPA5 RTCB PTPN1 VAPB
